CHiP ZFX-18555785 (part 1 of 2)
Mus musculus, Enrichr library ESCAPE

Study: PMID:18555785
Set type: gene sets from embryonic stem cell studies: binding targets, perturbation responses, interactions and screen hits
Resource: http://www.maayanlab.net/ESCAPE/

Genes (3247):
Rae1, Gca, Ptpn1, Ube2d1, Kif1b, Mterf3, Rabggta, Rps29, Isy1, Trnt1, BC050777, Dync2li1, Mcl1, Smarcc2, Exo5, Snx17, Eogt, Spata22, Hspa12b, Sec24a, 4930483J18Rik, Trim33, Rps19, Map3k2, Tpd52l2,
Med16, Manea, Ssr1, Rab18, Man1c1, Pes1, Nck2, Rps15a, Bak1, Atad3a, Nedd1, Tex264, Cct4, Rps3, Ak2, Atxn2l, Igf2r, Pttg1ip, Znhit6, Cep20, Fh1, Crtc3, Mlec, Zfp689, Rac2,
Ndufb8, Crmp1, Kdsr, Bnip2, Jmy, Mrpl36, Sec11a, Gramd1a, Nploc4, Atp5f1e, Kat7, Ap4b1, Resf1, Hsf1, Rpl23, Msl1, Rab5if, Zfp687, Prdm4, Acot6, Slc35b4, Eef1akmt2, Maz, Rab39b, Tedc1,
Api5, Med15, Xpot, Rad21, Fbxl14, Aurkb, Tfam, Stradb, Rictor, Neil2, Bltp3b, Slc25a30, Tmem183a, Stard7, Vars1, Kctd3, Cactin, Arpc2, Bbs5, Nudt3, Tmed1, 40422, Tut7, Nampt, Mdm2,
Kmt2b, Chtf8, Sil1, Gfod1, Cmtm4, Atp5mg, Rmi1, Pdcd7, Parvb, Ice2, Ncoa5, Castor1, Scrib, Tor1aip1, Zc3h11a, Dph3, Dipk2a, Cdr2l, Poln, Dazl, Ppdpf, Tmem70, Crtac1, Mdk, Hbegf,
Tecr, Ddx27, Pcf11, Pkdrej, Fbxo30, Exosc6, Nudt2, Eif4h, Gcdh, Tango6, Zcchc9, Alkbh5, Fam174a, Siah1a, Fbxl3, Chrna7, Ttll12, Trim41, Ldah, Ca13, Zfp113, Toe1, Eif3b, Zfp560, Rdh13,
Itsn2, Mcm6, Med26, Cdkl3, Asb13, Bnip3l, Ola1, Alpk3, Lsm4, Klf16, Sfxn2, Cops4, Clip4, Eci2, Rnaseh2c, Kif23, Itfg1, Fam229b, Btf3, Scamp1, Akap8l, Gpatch2, D830050J10Rik, Pdia6, Lat2,
Atxn7, Tspan15, Arpp19, Ndufaf4, Rpsa, Ahctf1, Gsr, Rab43, Ccne2, Ppp6r2, Hnrnpm, U2surp, Copz1, Rbp7, Trnp1, Auh, Trp53bp2, Twsg1, Rif1, Polg, Gfpt2, Ppp2cb, Pak2, Nek4, Kcnb1,
2310022A10Rik, Hspd1, Ilf2, Rps7, 1700030K09Rik, Nr0b2, Tubb6, 1700065D16Rik, Mbd1, Iba57, 5730409E04Rik, Atox1, Nrbp1, Prelid3a, Hook2, Ppp4r3b, Impa2, Cisd2, Arl2, Cpt2, Rac1, Nck1, Carf, Lpar1, Topors,
Ctsz, Atp6v0e2, Zfp866, Tipin, Srp9, Capn10, Trappc6a, Rpap3, Appl1, Rapgef1, Flywch2, Mex3a, Gcsh, Ptdss2, Rad23b, Tmem238, Wdr41, Dcstamp, 1110064P04RIK, Zmynd19, Tspan17, Eif4enif1, Cdan1, Usp19, Ptpmt1,
Gtf3c5, Rbm6, Ctps2, Zfp1, Nipa2, Nom1, Mrpl58, Thap11, Phf20l1, Stk25, Lin7c, Reep3, Sec63, Prpf4, Arv1, Pip4p1, Ncaph2, Ddost, Dleu7, Abca2, Nt5c2, Ddx1, Klhl26, Tead1, Tsen54,
Pinx1, Pink1, Rprd2, Tle5, Slc25a46, Cbx3, Prrc2c, Fastkd5, Bub3, Nfkbia, Mri1, Slc35a1, Zfp341, Dhx15, Commd7, Ewsr1, Pdia4, Orc4, Dmtf1, Itpk1, Slc25a10, Cnnm1, Mblac2, Tmco4, Cpsf7,
Uqcrc2, Ddx39b, Tsku, Tigd5, Agpat2, Gm6899, Haus1, Pcgf3, Tmem134, Otub1, Nup42, Zfp112, Pikfyve, Bloc1s4, BC042698, Ctcf, Zfp619, Dus4l, Gpalpp1, Eif4e2, Vamp8, Pard6g, Usp40, Impdh1, Stk3,
Thap12, Mkln1, Hacd3, Agl, Osbpl2, Pick1, Fzd5, Cul7, Mettl9, Rps27l, Scamp5, Slc30a1, Rfx7, Trex1, H2ac20, Trim39, Marveld2, Llgl1, Ovol2, Gps1, Ptpn4, Map1s, Taok1, Ern1, Ada,
Rpia, Vrk1, Dennd4c, Polr1d, Ercc5, Phf20, Rrm2b, Lamp1, Adh5, Senp6, Bphl, Mrpl54, Ldlrad3, Syt14, Dnal4, Esd, 1700001O22Rik, Pdap1, Dvl2, Ncstn, Ptov1, Ndufs7, Polg2, Dcbld2, Gkap1,
Tnip2, Mtmr3, Srxn1, Git2, Ppib, Mtag2, Igf2bp3, Abhd8, Snx1, Rbm18, Nhlrc2, Pheta1, Pmvk, Ppp4r2, AU040829, Psma2, Cox5b, Tor1aip2, Pafah1b1, Nutf2, Azi2, Ltbp1, Pnn, Ift88, Cuedc2,
C79127, Fbxl12os, Vstm4, Pgp, Comtd1, Ubfd1, Cenph, Med25, Cfap96, Cep41, Cmtm7, Msh4, Actr5, Spata1, Armc1, Trit1, Nabp2, Rps27a, Rexo1, Sypl1, Dpp8, Mpg, Inpp1, Nanos1, BC035295,
Yaf2, Hnrnpf, Ankrd34a, Vps37c, Tmem135, B3galnt1, Rgs20, Tef, Mtcp1, Tbc1d5, Ddx24, Slc25a32, Ralgds, Washc5, Ddx21, Ryk, BC038822, Klhl25, Smyd5, Sf3b4, Tjp1, Akap9, Gspt1, Spats2l, Gosr2,
Poldip3, Gm5878, Mgrn1, Zbtb24, Mob4, S100a10, Nudcd2, Rheb, Trir, Fjx1, Mgmt, Snapin, Rad18, Ndor1, Slc72a1, Fbxo31, Pms1, Tyro3, Abcf2, Akr1a1, Snx13, Chgb, Kdm5b, Rcc1, Fancd2os,
Mmd, Rdx, Cnpy2, Galnt7, Phb2, Acadsb, Zscan10, Zfand2a, Hmgcr, Spin4, C80913, Orc3, Wdsub1, Dazap1, Stxbp4, Mnd1, Acp6, Mansc1, Tst, Snx3, Cgas, Ipp, Bptf, Boll, Phactr2,
Mpzl2, Phb1, Net1, Wdr5, Katnbl1, Stx18, Arfrp1, Sirt1, Nsmce3, Stk16, Osbpl11, Plagl2, Stip1, Hnrnpa1, Plaa, Cbs, Epm2a, Brd7, Tlk1, Ctnnal1, Casp2, Mpzl1, Vps4b, Smyd2, Dph7,
Abhd5, Rrp7a, Zfhx3, Senp2, Hif3a, Repin1, Kat2a, Tomm20, Rps23, Farsa, Ifngr1, Ifrd1, Afg1l, Ppan, Ppp2r5a, Mapk6, Raly, Osbpl1a, Atxn1l, Hddc2, Rfesd, Cebpg, Mrpl19, Ly6e, Grk4,
Ltn1, Apoc1, Mphosph9, Prrc2b, Nudt16l1, Mtarc2, Ttpa, BC066135, Proser1, Supt5, Med21, Zfp444, Gltp, Nabp1, St3gal4, Ddx39a, Fbxl20, Ext2, Pank3, Etv4, Socs6, Uros, Smc5, Wrnip1, Nudt18,
Tpt1, Bub1, Tmem60, Xk, Ccnjl, Coro7, Secisbp2l, Arhgap39, 4930447C04Rik, STXBP3A, Arc, Cbx1, Pwp1, Rpl27, Ralgapa1, Dipk1b, Casd1, Rpl36, Slc30a10, Faxc, Canx, Gas2l1, Rpl11, Mixl1, Fam53a,
Cnot4, Psmd9, Eif2s2, Pex39, Zkscan2, Colgalt1, Sdhaf1, Relch, Isg20l2, Pcbp1, Exosc3, Tulp2, Cfap20, Elp2, Get1, Immp2l, Nolc1, Atrn, Dolk, Usp46, Socs3, Aen, Shoc2, Thtpa, Cdip1,
Ddi2, Zfp35, Polr2m, Sub1, Kdm3b, Hhat, Galnt11, Eif3e, Son, Sema5b, Top2a, Fem1c, Cfdp1, Psma3, Wasl, Tmem115, Vps35, Jph4, Klhl9, Ell, Zpbp, Psmd3, Pank4, Aldh3a2, Rab5a,
H2ac25, Calr, Uba52, Timm44, Pstk, Lsm7, Sh3gl1, Cdk2ap1, Fnbp4, Gadd45gip1, Atad5, Cln5, Nup85, Zfp62, Rbl1, Zfp184, Nipsnap1, Tbc1d14, Rps6kb1, Hnrnpll, Ankzf1, Lrrfip2, Dhx35, Cct8l1, Nek7,
Rnf17, Xrcc6, AU019823, Rab31, Mtmr9, Yrdc, Igfbp4, Psmd12, A730055C05RIK, Tmem87b, Pgs1, Map7d1, Laptm4a, Tbc1d9b, Ccdc83, C1qbp, Pi4kb, Ffar4, Tpi1, Rpl18, Coq3, Eif1a, Tmem245, P3h4, BC011248,
Tmem9, Usf2, Zmynd11, Srek1ip1, Fastk, NAT5, Pramel1, Arhgef18, Ilf3, Clk3, Slc71a2, Srsf11, Cdh3, Mdm4, Zfp771, Psme3, Extl2, Wwp1, Ppp4r3a, Axin1, Rundc3b, Plekhm1, Nfatc3, Pdhx, Cobl,
Dtd1, Mcrs1, Eif4g2, Cebpb, Naa25, Epm2aip1, Wbp4, Lekr1, Grin2d, Vps54, Trappc3, Rnf14, Fam3a, Cbx2, Eral1, Prdm5, Arhgap12, Morf4l1, Rbm39, Iars2, Pm20d2, Usp14, Setx, Ranbp1, Anapc5,
Nipbl, Hnrnpa3, Uckl1, Ppme1, Tmod3, Drc4, Sp2, Zrsr2-ps1, Ppp1cb, Obi1, Tead3, Spo11, Emc4, Irf6, Naa38, Cox14, Unk, Ssb, Tcerg1, Sycp3, Smarcd3, Pkd2, Cfl2, Ssna1, Chordc1, Tmem231,
Tmem80, Psma7, Iqcb1, Tmed2, Numbl, Selenot, Sf3b2, Smc6, Ero1a, Map9, Mau2, Slc27a2, Rexo4, Mettl26, Cox20, Dnajc19, Ahsa1, Iws1, Rpn1, Csnk1d, Ankrd6, Pan3, Fzd6, Atxn10, Dlc1,
Ndc1, Dync1h1, Ahnak, Bicd2, Ptbp2, Dnajc2, Dpy19l4, Large2, Nme4, Aar2, Hsf2, Prmt1, Tmed5, Borcs7, Fbxo41, Xrn1, Adprh, Pkn3, Rab4a, Cyp7b1, Cep120, Idh3a, Cdc25a, Kifbp, Dhdh,
Cse1l, Gtf3c3, Arhgap35, Ccdc50, Cdk7, Cog8, Ptpn2, Nf2, Rad23a, Hmgcll1, Pter, Bcam, AW555464, Pmaip1, Smarce1, Tarbp2, H2bc21, Arl6ip4, Slc48a1, Cib1, Mga, Tal1, Pus7, Snx2, B4galt2,
Orc6, Rc3h1, Gadd45a, Fzr1, Cept1, Bag1, 5730410E15RIK, Zfp623, Pja2, Pgap4, Sbds, Pmf1, Eci1, Kif24, Cbfa2t2, Plekhb1, Phtf1, Leng8, Lancl2, Zzz3, Pgm2, Ddx59, Nprl3, Actg1, Sqstm1,
Cripto, Kdf1, S100a16, Exosc2, Nudt8, Tcte2, Lpcat1, Efna4, Rps6, Il17b, Plxnb1, Mbd4, Amer1, Mettl16, Rufy2, Stil, Dennd2a, Tagln3, Zfyve19, Inpp5d, Cpne1, C87436, Zfp637, Mff, Srrm1,
Epb41l3, Stub1, Fam120b, Comt, Usp53, Eif4e, Tead2, Grk6, Wdr37, Kcnq2, Josd2, Man2c1, Spast, Slc23a2, Ube2d3, Got1l1, Polrmt, Plgrkt, E2f4, Utp11, Utp18, Msrb2, Vdac1, Rpl14, Mbtps2,
1700102P08Rik, Ppp2r1b, Pou3f1, Cds2, Uso1, Ndufa12, Sart3, Sf3b1, Emd, Oser1, Ipmk, Rhbdf1, Psmb7, Cd164, Ctf1, Lrpap1, Rbmxl2, Pgam5, Ube3c, Mapk8ip3, Cstf1, Pdia3, Nacc1, Prdx2, Mindy4,
Ift122, Nme2, Cdk4, Tk1, Serbp1, Mib1, Mrpl51, Parn, Gstz1, Rnf170, Usp4, Timm9, Rps11, Mast2, Iars1, B4galnt4, Mcur1, Src, Cd63, Utp14b, Nucleolin, Ddx17, Dhx32, Knop1, Ube2a,
St13, Nhp2, Ajuba, Nipal2, D14ERTD581E, Aplp1, Trmu, Tcta, Ddx50, Sh3glb2, Dgkq, Them6, Cebpe, Ccnb2, Abtb2, Rmc1, Spry1, Smarcb1, L1td1, Thnsl2, Mlf2, Heatr3, Drg1, Arf1, Prnp,
Rnf41, Calm1, Slc35g3, Psap, Cdc50b, Mef2a, Nhlrc1, Rpl13, Zfp770, 5830427D03RIK, Ube2s, Iqgap2, Actr8, Gfod2, Sdha, Atic, Ggnbp2, Nsd2, Arih2, Selenoo, Cfap418, Scand1, Cep57, Fam171b, Snx4,
Rad9a, Psd4, Atp5mc2, Pak4, Cct7, Gtf2ird1, Dcp1b, Zfp518b, E2f5, Srsf3, Rbm22, Rpn2, Rbm43, Ythdc1, Aatf, Tln1, Mrps28, Mrps35, Myog, Sapcd1, Fbxo42, Pfkl, Cnot6, Sc5d, Zbtb43, Siah2,
P3h3, Mdfic, B3galnt2, Trim8, Pnpla2, Adgre5, Aplf, Cct6a, Tm2d1, Rcbtb1, Smad1, Map4k5, Gabbr1, Ube2z, Usp47, Pdk1, Vps37b, Snx27, Plcg1, Ptpn9, Mapk1ip1, Gprc5c, Cbx5, Mus81, Pcbd1,
Hsf5, Tpst2, Atp13a1, Tmem253, Zxdc, Derl1, Fbl, Ppia, Tiprl, Gnb1, Ndufs3, Dnajc11, Rsbn1, Ctbs, Slc25a39, Sumo3, Hnrnpu, U2af1, H2ax, X83328, Rab7, Sox18, Cops2, Riox1, Rplp0,
Naif1, 1700020N01Rik, Gga3, Rab12, Zfp551, Sel1l, Lrrc42, Def8, Gsto1, Tbx3, Mtg1, Josd1, Gpd1l, Ovca2, Msh3, Vapa, Zfp24, Cerk, Nop58, Ncapd3, Zscan22, Trmt1, Ppa2, Terf1, Tra2a,
Ddx4, Srpk1, 4921524J17Rik, Cpsf1, Ier2, Rpa2, Pdcd10, Aco1, Cklf, BC067068, Txndc15, Ptges3, Trappc9, Bbs7, Hes6, Thrap3, Ankrd52, Elovl7, Prr7, Tex10, Atp5me, Mta3, Napb, As3mt, Emc3,
Edc4, Txn1, Spint2, Caprin1, Ctbp1, Zfp319, Pigl, Fbxo8, Pithd1, Vps36, Gin1, Cep112, Tsr3, Fech, Ercc4, Bloc1s1, Btrc, Pigx, Napa, Afg3l1, Ddrgk1, Tctn1, Yod1, Ciapin1, Unc119,
Slc39a7, Psmd6, Exoc2, Lamc2, Parp6, Odf2l, Arcn1, Atpaf2, Klhl24, Eif5b, Srebf1, Set, Alg10, Trim26, Pld6, Rnft1, Fxn, Serinc3, Ppp1ca, Rp9, Atg16l1, Trdmt1, Rpl26, Senp5, Cnpy3,
Taf1d, Snx18, Rpl6, Scamp2, Atp5f1a, Hdac2, Cep15, Eid1, Rpusd1, Pnpt1, Fam76b, Spag4, Smg1, Arpc1a, Rlim, Hibadh, Uap1, Kctd17, Arpin, Nudcd3, Dazap2, Evc, Mtfp1, Alg6, Nfyc,
Fubp1, Cryl1, Rpl22l1, Psmd1, Jagn1, Gemin4, Cnot3, Stmn3, Nop14, Rps14, Fbxw4, Lrch3, Znhit2, B3galt6, Rai1, Mtmr4, Clip1, Pom121, Msh6, Ppm1b, Rbl2, Atp6v1c1, Pik3cb, Asap1, Commd8,
Bicd1, Nab2, Nptn, Taf5, Nap1l1, Polr1g, Zup1, Nisch, Tmed3, Dnajb3, Kat6a, Slc75a1, Apon, Rabl6, Cct8, Wdr75, Gm5464, Clstn1, Wtip, Actn4, Rnf149, Hnrnpk, Det1, Cmpk2, Kbtbd6,
Mgat5, Sec24b, Ppp2r1a, Grhl2, Btg3, Abl1, Tpm4, Akirin1, Rhbdd3, Flvcr1, Galnt1, Tm9sf4, Acer3, Usp28, S100a4, Washc3, Piwil2, Ints15, Syt9, Psmd4, Arhgap8, Parp16, Fbxl15, Cmas, Alg1,
Fgfbp3, Lrp5, Mrps30, Trp53i13, Dera, Lsm3, Gmps, Rhob, Wasf3, Kdm1a, Pdcd5, Pheta2, Gm128, Crtc2, Cbr3, Tnpo2, Metap1, Gatd1, Rccd1, Fam53c, Slc12a2, Trappc6b, Tspan13, Dip2c, Cpsf6,
Nsmaf, Cldn4, Pdhb, Ap4s1, Mdh1, Strn4, Afg3l2, Ddx56, Agbl3, Ubxn11, Ttll9, Tceal8, Hdlbp, Zdhhc13, Nsd3, Rnf19a, Mesp2, Tmbim1, Zfas1, Cacybp, BC032265, Hspa8, Sec13, Fmn2, Nup54,
1600014C10Rik, Bud13, Psma1, Cbll1, Ndufv2, Rbm3, Mvb12b, Akt1s1, Malt1, Ankrd39, Sfrp4, Casp8, Zdhhc3, Trmt5, Neurl2, Zbtb2, Adam15, Ndel1, Tma16, Prmt6, Cc2d1b, Ankrd26, Tent5b, Pml, 4930453N24Rik,
Ubr2, Capn2, Tmed10, Bcas3, Sema3f, Ppp2r5d, Fgfr1op2, Pdcl3, Brf1, Phc3, Polr3e, Tax1bp1, Fam110b, Zic5, Ptp4a1, Tfcp2l1, Ttyh2, Sipa1l1, Aasdhppt, Ctps1, Sigmar1, Setd6, Esco1, Reep5, Rnf114,
Acadl, Pcbd2, Ubr3, Trap1, Prpf40a, Dusp19, Psme3ip1, Sf3b3, Slc25a15, Zfp513, Lrrc41, Psma6, Arf2, Med31, Zfyve16, Eml1, Rab1b, Chuk, Ifnar1, Sacm1l, Samhd1, Timm13, Emc8, AI837181, Adi1,
Wdfy3, AW209491, BC050210, Prdx1, Gipc1, Dnmt3a, Slc19a1, Poglut1, Chd6, Birc6, Sptbn1, Ndufc2, Rcn1, Gpr180, Arpc5l, Mindy1, Gtf2h5, Supv3l1, Ap2a2, Masp2, Pcnp, Uba3, Tram1, Xpa, Fitm1,
Rnf138, Ints8, Llgl2, Scrn3, Pkn1, AU024582, Agfg1, Fbxo3, Cul1, Hnrnph1, R74862, Anapc4, Map10, Cdadc1, Atrx, Cdc27, Usp13, Wdr36, Eid2, Orai3, Sik2, Tmem165, Cyld, Timcc, Alas1,
Gabarapl1, Mta2, Gclm, Trim28, Ints14, Bbx, Ttyh3, Rhobtb3, 1600012H06Rik, Snx24, Cdx1, Sptssa, Zc2hc1a, Rnf141, 4930524B15Rik, Ppm1g, AI662250, Ddx6, Pgap6, Rpl3, Lrig3, Vamp3, Mmp14, Nup98, Hunk,
Nenf, Mief2, Hs1bp3, Eif3m, Taf8, Bag4, Slc35c1, Tead4, Emc10, Ruvbl1, Trappc4, Sec61a2, Cox7c, Cyth2, Glmn, Zfp398, Sh3gl2, Ociad1, Ivd, Pomt2, Eif1, B4galnt3, Bax, Ttpal, Pigu,
Hspa14, Ssr3, Zfp143, Zfp105, Tor1a, Pabpn1, Klhl8, Abcb8, Aamdc, Fcho2, Thap7, Tsacc, Kdm4b, AU023871, Arl10, Ttc14, Stx17, Smg9, Nup210, Zfp282, Adar, Ttc8, Sap30l, Sltm, E130308A19Rik,
Tjap1, Rpl8, H4c4, Fbxo7, Echdc2, Sack1g, Mtmr7, Pdlim1, Tsr2, Rbm45, Sccpdh, Pitpnb, Mrpl4, Serpinh1, Tnrc6a, Mfng, Lysmd4, Arid4b, Incenp, Hdhd2, Eefsec, Ttf2, Coxfa4, Apbb1, Mrpl42,
Suclg2, Epb41l4a, Ddah1, She, Sdhb, Ergic1, Slc16a11, Hipk1, Lats2, Mzt1, Nrf1, Exoc5, Pde12, Mtr, Zfp639, Rpl28, Ift25, Insig1, Zfp13, Tsg101, Eny2, Clcn7, Mob2, Pigp, Golm2,
Vrk2, Spryd3, Atp5f1d, Mras, Ybey, Hsp90ab1, Ube3d, Nup58, Lrrc27, Mrpl11, Cul3, Rnf168, Usp48, Rad54l2, Gmeb2, Hint1, Cdk9, Cul4a, 9430015G10Rik, Zc3h14, Fam98c, Tcea1, Tcp1, Sufu, Oxsm
